Organism: Canis lupus familiaris
Source: Gene Ontology annotations
Aspect: biological process
Evidence codes: IEA electronic annotation

Genes annotated directly: involved in, IEA (5):
- GEN1 (GEN1 Holliday junction 5' flap endonuclease)
- MAD1L1 (mitotic arrest deficient 1 like 1)
- XRCC3 (X-ray repair cross complementing 3)
- NDC80 (NDC80 kinetochore complex component)
- TPR (translocated promoter region, nuclear basket protein)

GO term: positive regulation of mitotic cell cycle spindle assembly checkpoint
Any process that increases the rate, frequency, or extent of the mitotic cell cycle spindle assembly checkpoint, a cell cycle checkpoint that delays the metaphase/anaphase transition of a mitotic nuclear division until the spindle is correctly assembled and chromosomes are attached to the spindle.
Identifier: GO:0090267
Parent terms: is a positive regulation of cell cycle process; is a positive regulation of spindle checkpoint; is a regulation of mitotic cell cycle spindle assembly checkpoint
Regulates: positively regulates mitotic spindle assembly checkpoint signaling
